# SPso2R

Organism: Caenorhabditis elegans
Source: WormBase anatomy annotations

Socket of male copulatory spicule

Genes expressed here (1):
- dbl-1 (Protein dbl-1): WBPaper00003401

Identifier: WBbt:0004955
Parent terms: is a SPsoR
